Organism: Homo sapiens
Source: miEAA, miRWalk GO mature

microRNAs (27):
- hsa-miR-1-3p
- hsa-miR-10a-5p
- hsa-miR-1229-3p
- hsa-miR-124-3p
- hsa-miR-125b-5p
- hsa-miR-133b
- hsa-miR-146b-3p
- hsa-miR-155-5p
- hsa-miR-16-5p
- hsa-miR-181b-5p
- hsa-miR-186-5p
- hsa-miR-18a-3p
- hsa-miR-19b-1-5p
- hsa-miR-20a-5p
- hsa-miR-222-3p
- hsa-miR-26b-5p
- hsa-miR-296-3p
- hsa-miR-29a-3p
- hsa-miR-30a-5p
- hsa-miR-320a-3p
- hsa-miR-335-5p
- hsa-miR-34a-5p
- hsa-miR-375-3p
- hsa-miR-423-5p
- hsa-miR-424-5p
- hsa-miR-7-5p
- hsa-miR-744-5p

microRNA set: GO0060445 branching involved in salivary gland morphogenesis
